microRNA set: mir-155
Species: Rattus norvegicus
Database: miEAA, miRBase Family precursor

microRNAs (1):
- rno-mir-155
